elite endurance
Homo sapiens, Harmonizome dataset GAD Gene-Disease Associations

disease cluster belonging to disease group normalvariation (Genetic Association Database)

Set type: disease
Association: gene-disease associations curated from genetic association studies
Measurement: genetic association by data aggregation from genome-wide association and other genetic association studies

Genes (11):
PPP3R1, UCP2, UCP3, TFAM, EPAS1, VEGFA, PPARGC1B, PPARA, NFATC4, PPARD, PPARGC1A
